Descemet's membrane
Mus musculus, Alliance of Genome Resources curated wild-type expression

Identifier: EMAPA:18804
Parent terms: part of cornea
Aspect: anatomical structure

Genes expressed here (5):
- Col4a1 (collagen, type IV, alpha 1): (TS27, immunohistochemistry) PMID:38246333; (TS28, immunohistochemistry) PMID:38246333; 1 more
- Col8a2 (collagen, type VIII, alpha 2): (TS28, immunohistochemistry) PMID:38246333; (TS27, immunohistochemistry) PMID:38246333; 1 more
- Hspg2 (perlecan (heparan sulfate proteoglycan 2)): (TS28, immunohistochemistry) PMID:38246333; (TS27, immunohistochemistry) PMID:38246333; 1 more
- Lama1 (laminin, alpha 1): (TS28, immunohistochemistry) PMID:38246333; (TS27, immunohistochemistry) PMID:38246333; 1 more
- Npnt (nephronectin): (TS28, immunohistochemistry) PMID:38246333; (TS27, immunohistochemistry) PMID:38246333; 1 more
